Organism: Homo sapiens
Source: Enrichr library Rare Diseases AutoRIF ARCHS4 Predictions
Set type: genes associated with a disease
Resource: https://amp.pharm.mssm.edu/geneshot/

Genes (200):
BAG6, CSNK1E, PTMS, SEC16A, AKT1, EPHX1, BMPR2, EXOC7, ARHGEF12, YLPM1, SCRIB, NCKAP1, CAMSAP1, TTYH3, NCOR2, SESTD1, FRK, KIFC3, STRN4, DIP2C, SCAF1, DVL3, FNIP2, NCKAP5L, B4GALNT4,
NAV2, POFUT2, ACVR1B, EHHADH, ATN1, EPN1, AFDN, INPPL1, CTNND1, GBF1, CLCN7, TIMP2, ADCY6, NLGN2, DLG5, KDM5C, ACSM2A, KIF1B, KCTD3, ZNF703, SHC2, ARHGAP39, SMG5, FBXL19, NPIPA1,
NDST1, ERF, BAAT, PAH, ZNF205, MARK4, KIAA0319L, HMGXB3, SPAG9, ATRN, PTPRS, SRD5A1, UBR4, NPLOC4, NFE2L1, SLC4A2, INTS3, UAP1L1, GRINA, DAG1, MLLT1, ZSWIM8, POGZ, ZCCHC14, EP400,
SLC12A4, ARHGEF10L, KIF13A, SAMD4A, TSKU, A1CF, TCTN1, PRRC2A, CUEDC1, WDR90, CPEB2, SELENON, PRRC2B, SPTAN1, HTT, SDC2, SZT2, PTPRM, ACSM5, ZNF664, GAA, PLCG1, TBC1D16, SCARB2, MEGF8,
ABAT, POR, ZC3H7B, PPP6R2, SRCAP, BRPF3, MROH1, RERE, PTPN21, OBSL1, MIPOL1, EIF4G3, INTU, BRD2, ZMIZ1, HDLBP, UBA1, ZNF768, CD276, ABCB4, PCGF2, GPR107, WDFY3, RPAP2, NUMA1,
TMEM132A, MTCL2, ARHGEF11, MICAL3, PIK3R2, TBC1D8, NEO1, ALDH4A1, GJB1, PHF2, MAST2, GTF3C1, PANK3, SGSM2, TMEM63B, NRBP2, DOT1L, LSM14B, PTPN23, GSK3B, PLXNB1, SASH1, NAGLU, PLXNB2, MXRA7,
AGAP1, MGRN1, KIAA1328, VAV2, LAMP1, TBC1D9B, SUPT6H, FOXP4, LAMB2, TNPO2, MTOR, ANKRD52, SLC39A7, HECTD4, VAT1, CTB-50L17.10, AGAP3, NECTIN2, TRIO, ZNF621, PPP1R16A, MYORG, APP, CAMSAP3, ZFYVE26,
MAPKBP1, AP3D1, TBC1D10B, CPN2, TAOK2, DYNC1H1, CDC42BPB, SUGP2, RAI1, PLXNA3, FBXO15, LSS, AFF4, PHLDB1, TRRAP, COL27A1, ARHGAP35, SORT1, RPTOR, FBRSL1, DNAAF9, ZNF704, ODF2L, CTIF, ABL1

Set: Cataract congenital with microphthalmia
